# Neonatal Death

Organism: Homo sapiens
Source: DisGeNET, all sources
Class: Finding

Score 0.3 or more (1):
KCNMA1

Score 0.1 to 0.3 (26):
DSP, ETFA, ETFB, ETFDH, FBN2, FGFR3, FOXF1, FLNB, GALT, GBA1, GLE1, GLI3, HSPG2, LBR, MT-TV, KIAA0586, PIP5K1C, INTU, MBTPS2, NDUFB11, SPDL1, FAM20C, TXNDC15, CEP290, POMGNT2,
WDR81

UMLS: C0410916
